# negative regulation of T cell apoptotic process

Organism: Rattus norvegicus
Source: Gene Ontology annotations
Aspect: biological process
Evidence codes: ISO sequence orthology; ISS sequence or structural similarity

Any process that stops, prevents, or reduces the frequency, rate or extent of T cell death by apoptotic process.

Genes annotated directly (3):
- Prkcq (protein kinase C, theta): involved in, ISS; ISO
- Ccl5 (C-C motif chemokine ligand 5): involved in, ISO
- Pip (prolactin induced protein): involved in, ISO

Genes annotated directly: acts upstream of or within, ISO (6):
Cd27 Dock8 Ido1 Il7r Rag1 Slc46a2

Further genes annotated to more specific terms (15):
- Ada (adenosine deaminase)
- Bmp4 (bone morphogenetic protein 4)
- Tsc22d3 (TSC22 domain family, member 3)
- Blm (BLM RecQ like helicase)
- Arg2 (arginase 2)
- Gpam (glycerol-3-phosphate acyltransferase, mitochondrial)
- Tnfrsf4 (TNF receptor superfamily member 4)
- Efna1 (ephrin A1)
- Jak3 (Janus kinase 3)
- St3gal1 (ST3 beta-galactoside alpha-2,3-sialyltransferase 1)
- Hif1a (hypoxia inducible factor 1 subunit alpha)
- Fadd (Fas associated via death domain)
- Ptcra (pre T-cell antigen receptor alpha)
- Rorc (RAR-related orphan receptor C)
- Vhl (von Hippel-Lindau tumor suppressor)

Identifier: GO:0070233
Synonyms: down regulation of T cell apoptosis; down-regulation of T cell apoptosis; downregulation of T cell apoptosis; negative regulation of programmed cell death of T cells by apoptosis; negative regulation of T lymphocyte apoptosis; negative regulation of T-cell apoptosis
Parent terms: is a negative regulation of lymphocyte apoptotic process; is a regulation of T cell apoptotic process
Regulates: negatively regulates T cell apoptotic process
Child terms with annotated genes: negative regulation of activation-induced cell death of T cells (4); negative regulation of thymocyte apoptotic process (10); negative regulation of activated CD8-positive, alpha-beta T cell apoptotic process (2)
